Organism: Homo sapiens
Source: Harmonizome dataset ENCODE Transcription Factor Targets (part 1 of 4)
Set type: transcription factor
Association: target gene-transcription factor associations by binding of transcription factor near transcription start site of gene
Measurement: transcription factor DNA-binding by ChIP-seq

Genes (10916):
A1BG, A1BG-AS1, A1CF, A2M, A2ML1, A4GALT, A4GNT, AA06, AAA1, AAAS, AACS, AACSP1, AADAC, AADACL4, AADAT, AAGAB, AAK1, AAMDC, AAMP, AANAT, AAR2, AARD, AARS1, AARS2, AARSD1,
AASDH, AASDHPPT, AASS, AATF, ABAT, ABCA1, ABCA10, ABCA11P, ABCA12, ABCA13, ABCA15P, ABCA17P, ABCA2, ABCA3, ABCA4, ABCA5, ABCA6, ABCA7, ABCA8, ABCA9, ABCB1, ABCB10, ABCB4, ABCB6, ABCB7,
ABCB8, ABCB9, ABCC1, ABCC10, ABCC11, ABCC12, ABCC13, ABCC2, ABCC3, ABCC4, ABCC5, ABCC6, ABCC6P1, ABCC6P2, ABCC8, ABCC9, ABCD1, ABCD2, ABCD3, ABCD4, ABCE1, ABCF1, ABCF2, ABCF3, ABCG1,
ABCG2, ABCG4, ABCG5, ABCG8, ABHD1, ABHD10, ABHD11, ABHD12, ABHD12B, ABHD13, ABHD14A, ABHD14A-ACY1, ABHD14B, ABHD15, ABHD16A, ABHD16B, ABHD17A, ABHD17B, ABHD17C, ABHD18, ABHD2, ABHD3, ABHD4, ABHD5, ABHD6,
ABHD8, ABI1, ABI2, ABI3, ABI3BP, ABITRAM, ABL1, ABL2, ABLIM1, ABLIM2, ABLIM3, ABO, ABR, ABRA, ABRACL, ABRAXAS1, ABRAXAS2, ABT1, ABTB1, ABTB2, ABTB3, ACAA1, ACAA2, ACACA, ACACB,
ACAD10, ACAD11, ACAD8, ACAD9, ACADL, ACADM, ACADS, ACADSB, ACADVL, ACAN, ACAP1, ACAP2, ACAP3, ACAT1, ACAT2, ACBD3, ACBD4, ACBD5, ACBD6, ACBD7, ACCS, ACD, ACE, ACE2, ACE3P,
ACER1, ACER2, ACER3, ACHE, ACIN1, ACKR1, ACKR2, ACKR3, ACKR4, ACKR5, ACLY, ACMSD, ACO1, ACO2, ACOT1, ACOT11, ACOT12, ACOT13, ACOT2, ACOT4, ACOT6, ACOT7, ACOT8, ACOT9, ACOX1,
ACOX2, ACOX3, ACOXL, ACP1, ACP2, ACP3, ACP4, ACP5, ACP6, ACR, ACRBP, ACRV1, ACSBG1, ACSBG2, ACSF2, ACSF3, ACSL1, ACSL3, ACSL4, ACSL5, ACSL6, ACSM1, ACSM2A, ACSM2B, ACSM3,
ACSM4, ACSM5, ACSM6, ACSS1, ACSS2, ACSS3, ACTA1, ACTA2, ACTB, ACTBL2, ACTC1, ACTG1, ACTG2, ACTL10, ACTL6A, ACTL6B, ACTL7A, ACTL7B, ACTL9, ACTMAP, ACTN1, ACTN2, ACTN3, ACTN4, ACTR10,
ACTR1A, ACTR1B, ACTR2, ACTR3, ACTR3B, ACTR3C, ACTR5, ACTR6, ACTR8, ACTRT1, ACTRT2, ACTRT3, ACVR1, ACVR1B, ACVR1C, ACVR2A, ACVR2B, ACVRL1, ACY1, ACY3, ACYP1, ACYP2, ADA, ADAD1, ADAD2,
ADAM10, ADAM11, ADAM12, ADAM15, ADAM17, ADAM18, ADAM19, ADAM1A, ADAM1B, ADAM2, ADAM20, ADAM20P1, ADAM21, ADAM21P1, ADAM22, ADAM23, ADAM28, ADAM29, ADAM30, ADAM32, ADAM33, ADAM3A, ADAM5, ADAM8, ADAM9,
ADAMDEC1, ADAMTS1, ADAMTS10, ADAMTS12, ADAMTS13, ADAMTS14, ADAMTS15, ADAMTS16, ADAMTS17, ADAMTS18, ADAMTS19, ADAMTS2, ADAMTS20, ADAMTS3, ADAMTS4, ADAMTS5, ADAMTS6, ADAMTS7, ADAMTS8, ADAMTS9, ADAMTS9-AS2, ADAMTSL1, ADAMTSL2, ADAMTSL3, ADAMTSL4,
ADAMTSL5, ADAP1, ADAP2, ADAR, ADARB1, ADARB2, ADARB2-AS1, ADAT1, ADAT2, ADAT3, ADCK1, ADCK2, ADCK5, ADCY1, ADCY10, ADCY2, ADCY3, ADCY4, ADCY5, ADCY6, ADCY7, ADCY8, ADCY9, ADCYAP1, ADCYAP1R1,
ADD1, ADD2, ADD3, ADGB, ADGRA1, ADGRA2, ADGRA3, ADGRB1, ADGRB2, ADGRB3, ADGRD1, ADGRD2, ADGRE1, ADGRE2, ADGRE5, ADGRF1, ADGRF2P, ADGRF3, ADGRF4, ADGRF5, ADGRG1, ADGRG2, ADGRG3, ADGRG5, ADGRG6,
ADGRG7, ADGRL1, ADGRL2, ADGRL3, ADGRL4, ADGRV1, ADH1A, ADH1B, ADH1C, ADH4, ADH5, ADH6, ADH7, ADHFE1, ADI1, ADIG, ADIPOR1, ADIPOR2, ADIRF, ADISSP, ADK, ADM, ADM2, ADM5, ADNP,
ADNP2, ADO, ADORA1, ADORA2A, ADORA2A-AS1, ADORA2B, ADORA3, ADPGK, ADPRH, ADPRHL1, ADPRM, ADPRS, ADRA1A, ADRA1B, ADRA1D, ADRA2A, ADRA2B, ADRA2C, ADRB1, ADRB2, ADRB3, ADRM1, ADSL, ADSS1, ADSS2,
ADTRP, AEBP1, AEBP2, AEN, AFAP1, AFAP1-AS1, AFAP1L1, AFAP1L2, AFF1, AFF2, AFF3, AFF4, AFG1L, AFG3L1P, AFG3L2, AFM, AFMID, AFP, AFTPH, AGA, AGAP1, AGAP11, AGAP2, AGAP3, AGAP4,
AGAP7P, AGBL1, AGBL2, AGBL3, AGBL4, AGBL5, AGER, AGFG1, AGFG2, AGGF1, AGK, AGL, AGMAT, AGMO, AGO1, AGO2, AGO3, AGO4, AGPAT1, AGPAT2, AGPAT3, AGPAT4, AGPAT4-IT1, AGPAT5, AGPS,
AGR2, AGR3, AGRN, AGRP, AGT, AGTPBP1, AGTR1, AGTR2, AGTRAP, AGXT, AGXT2, AHCTF1, AHCY, AHCYL1, AHCYL2, AHDC1, AHI1, AHI1-DT, AHNAK, AHNAK2, AHR, AHRR, AHSA1, AHSA2P, AHSG,
AHSP, AICDA, AIDA, AIF1, AIF1L, AIFM1, AIFM2, AIFM3, AIG1, AIM2, AIMP1, AIMP2, AIP, AIPL1, AIRE, AIRIM, AIRN, AJAP1, AJM1, AJUBA, AK1, AK2, AK3, AK4, AK5,
AK7, AK8, AK9, AKAIN1, AKAP1, AKAP10, AKAP11, AKAP12, AKAP13, AKAP14, AKAP17A, AKAP19, AKAP3, AKAP4, AKAP5, AKAP6, AKAP7, AKAP8, AKAP8L, AKAP9, AKIP1, AKIRIN1, AKIRIN2, AKNA, AKR1A1,
AKR1B1, AKR1B10, AKR1B15, AKR1C1, AKR1C2, AKR1C3, AKR1C4, AKR1C6P, AKR1D1, AKR1E2, AKR7A2, AKR7A2P1, AKR7A3, AKR7L, AKT1, AKT1S1, AKT2, AKT3, AKTIP, ALAD, ALAS1, ALAS2, ALB, ALCAM, ALDH16A1,
ALDH18A1, ALDH1A1, ALDH1A2, ALDH1A3, ALDH1B1, ALDH1L1, ALDH1L2, ALDH2, ALDH3A1, ALDH3A2, ALDH3B1, ALDH3B2, ALDH4A1, ALDH5A1, ALDH6A1, ALDH7A1, ALDH8A1, ALDH9A1, ALDOA, ALDOB, ALDOC, ALG1, ALG10, ALG10B, ALG11,
ALG12, ALG13, ALG14, ALG1L1P, ALG1L2, ALG2, ALG3, ALG5, ALG6, ALG8, ALG9, ALK, ALKAL1, ALKAL2, ALKBH1, ALKBH2, ALKBH3, ALKBH4, ALKBH5, ALKBH6, ALKBH7, ALKBH8, ALLC, ALMS1, ALMS1P1,
ALOX12, ALOX12B, ALOX12P2, ALOX15, ALOX15B, ALOX15P1, ALOX5, ALOX5AP, ALOXE3, ALPG, ALPI, ALPK1, ALPK2, ALPK3, ALPL, ALPP, ALS2, ALS2CL, ALX1, ALX3, ALX4, ALYREF, AMACR, AMBP, AMBRA1,
AMD1, AMD1P2, AMDHD1, AMDHD2, AMER1, AMER2, AMER3, AMFR, AMH, AMHR2, AMIGO1, AMIGO2, AMIGO3, AMMECR1, AMMECR1L, AMN, AMN1, AMOT, AMOTL1, AMOTL2, AMPD2, AMPD3, AMPH, AMT, AMTN,
AMY2A, AMY2B, AMZ1, AMZ2, AMZ2P1, ANAPC1, ANAPC10, ANAPC11, ANAPC13, ANAPC15, ANAPC16, ANAPC2, ANAPC4, ANAPC5, ANAPC7, ANG, ANGEL1, ANGEL2, ANGPT1, ANGPT2, ANGPT4, ANGPTL1, ANGPTL2, ANGPTL3, ANGPTL4,
ANGPTL5, ANGPTL6, ANGPTL7, ANGPTL8, ANK1, ANK2, ANK3, ANKAR, ANKDD1A, ANKEF1, ANKFN1, ANKFY1, ANKH, ANKHD1, ANKHD1-EIF4EBP3, ANKIB1, ANKK1, ANKLE1, ANKLE2, ANKMY1, ANKMY2, ANKRA2, ANKRD1, ANKRD10, ANKRD11,
ANKRD12, ANKRD13A, ANKRD13B, ANKRD13C, ANKRD13C-DT, ANKRD13D, ANKRD16, ANKRD17, ANKRD18A, ANKRD18B, ANKRD18DP, ANKRD19P, ANKRD2, ANKRD20A1, ANKRD20A11P, ANKRD20A2P, ANKRD20A3P, ANKRD20A4P, ANKRD20A5P, ANKRD20A8P, ANKRD20A9P, ANKRD22, ANKRD23, ANKRD24, ANKRD26,
ANKRD26P1, ANKRD26P3, ANKRD27, ANKRD28, ANKRD29, ANKRD30A, ANKRD30BL, ANKRD30BP2, ANKRD31, ANKRD33, ANKRD33B, ANKRD34A, ANKRD34B, ANKRD34C, ANKRD35, ANKRD36, ANKRD36B, ANKRD36BP1, ANKRD36BP2, ANKRD37, ANKRD39, ANKRD40, ANKRD40CL, ANKRD42, ANKRD44,
ANKRD45, ANKRD46, ANKRD49, ANKRD50, ANKRD52, ANKRD53, ANKRD54, ANKRD55, ANKRD6, ANKRD60, ANKRD61, ANKRD62P1-PARP4P3, ANKRD63, ANKRD65, ANKRD7, ANKRD9, ANKS1A, ANKS1B, ANKS3, ANKS4B, ANKS6, ANKZF1, ANLN, ANO1, ANO10,
ANO2, ANO3, ANO4, ANO5, ANO6, ANO7, ANO8, ANO9, ANOS1, ANP32A, ANP32A-IT1, ANP32AP1, ANP32B, ANP32CP, ANP32D, ANP32E, ANPEP, ANTKMT, ANTXR1, ANTXR2, ANTXRL, ANXA1, ANXA11, ANXA13, ANXA2,
ANXA2P2, ANXA2R, ANXA3, ANXA4, ANXA5, ANXA6, ANXA7, ANXA8, ANXA8L1, ANXA9, AOAH, AOC2, AOC3, AOC4P, AOPEP, AOX1, AOX2P, AP1AR, AP1B1, AP1B1P1, AP1G1, AP1G2, AP1M1, AP1M2, AP1S1,
AP1S2, AP1S3, AP2A1, AP2A2, AP2B1, AP2M1, AP2S1, AP3B1, AP3B2, AP3D1, AP3M1, AP3M2, AP3S1, AP3S2, AP4B1, AP4E1, AP4M1, AP4S1, AP5B1, AP5M1, AP5S1, AP5Z1, APAF1, APBA1, APBA2,
APBA3, APBB1, APBB1IP, APBB2, APBB3, APC, APC2, APCDD1, APCDD1L, APEH, APEX1, APEX2, APH1A, APH1B, API5, APIP, APLF, APLN, APLNR, APLP1, APLP2, APMAP, APOA1, APOA2, APOA4,
APOA5, APOB, APOBEC1, APOBEC2, APOBEC3B, APOBEC3C, APOBEC3D, APOBEC3F, APOBEC3G, APOBEC3H, APOBEC4, APOBR, APOC1, APOC1P1, APOC2, APOC3, APOC4, APOC4-APOC2, APOD, APOE, APOF, APOH, APOL1, APOL2, APOL3,
APOL4, APOL6, APOLD1, APOM, APOO, APOOL, APP, APPBP2, APPL1, APPL2, APRG1, APRT, APTX, AQP1, AQP10, AQP11, AQP12A, AQP12B, AQP2, AQP3, AQP4, AQP4-AS1, AQP5, AQP6, AQP7,
AQP8, AQP9, AQR, AR, ARAF, ARAP1, ARAP2, ARAP3, ARB2A, ARB2BP, ARC, ARCN1, AREG, AREL1, ARF1, ARF3, ARF4, ARF5, ARF6, ARFGAP1, ARFGAP2, ARFGAP3, ARFGEF1, ARFGEF2, ARFGEF3,
ARFIP1, ARFIP2, ARFRP1, ARG1, ARG2, ARGFXP2, ARGLU1, ARHGAP1, ARHGAP10, ARHGAP11A, ARHGAP11B, ARHGAP12, ARHGAP15, ARHGAP17, ARHGAP18, ARHGAP19, ARHGAP19-SLIT1, ARHGAP20, ARHGAP21, ARHGAP22, ARHGAP23, ARHGAP24, ARHGAP25, ARHGAP26, ARHGAP27,
ARHGAP27P1, ARHGAP28, ARHGAP29, ARHGAP30, ARHGAP31, ARHGAP32, ARHGAP33, ARHGAP35, ARHGAP36, ARHGAP39, ARHGAP4, ARHGAP40, ARHGAP42, ARHGAP44, ARHGAP45, ARHGAP5, ARHGAP5-AS1, ARHGAP6, ARHGAP8, ARHGAP9, ARHGDIA, ARHGDIB, ARHGDIG, ARHGEF1, ARHGEF10,
ARHGEF10L, ARHGEF11, ARHGEF12, ARHGEF15, ARHGEF16, ARHGEF17, ARHGEF18, ARHGEF19, ARHGEF2, ARHGEF25, ARHGEF26, ARHGEF26-AS1, ARHGEF28, ARHGEF3, ARHGEF35, ARHGEF37, ARHGEF38, ARHGEF39, ARHGEF4, ARHGEF40, ARHGEF5, ARHGEF6, ARHGEF7, ARHGEF9, ARID1A,
ARID1B, ARID2, ARID3A, ARID3B, ARID3C, ARID4A, ARID4B, ARID5A, ARID5B, ARIH1, ARIH2, ARIH2OS, ARK2N, ARL1, ARL10, ARL11, ARL13A, ARL13B, ARL14, ARL14EP, ARL14EPL, ARL15, ARL16, ARL17A, ARL2,
ARL2-SNX15, ARL2BP, ARL3, ARL4A, ARL4C, ARL4D, ARL5A, ARL5B, ARL5C, ARL6, ARL6IP1, ARL6IP4, ARL6IP5, ARL6IP6, ARL8A, ARL8B, ARL9, ARLN, ARMC1, ARMC10, ARMC12, ARMC2, ARMC3, ARMC5, ARMC6,
ARMC7, ARMC8, ARMC9, ARMCX1, ARMCX2, ARMCX3, ARMCX4, ARMCX5, ARMCX5-GPRASP2, ARMCX6, ARMH1, ARMH3, ARMH4, ARMS2, ARNT, ARNT2, ARPC1A, ARPC1B, ARPC2, ARPC3, ARPC4, ARPC4-TTLL3, ARPC5, ARPC5L, ARPIN,
ARPIN-AP3S2, ARPP19, ARPP21, ARR3, ARRB1, ARRB2, ARRDC1, ARRDC1-AS1, ARRDC2, ARRDC3, ARRDC4, ARRDC5, ARSA, ARSB, ARSD, ARSF, ARSG, ARSH, ARSI, ARSJ, ARSK, ARSL, ART1, ART3, ART4,
ART5, ARTN, ARV1, ARVCF, ARX, AS3MT, ASAH1, ASAH2, ASAH2B, ASAP1, ASAP1-IT1, ASAP2, ASAP3, ASB1, ASB10, ASB11, ASB12, ASB13, ASB14, ASB15, ASB16, ASB16-AS1, ASB17, ASB18, ASB2,
ASB3, ASB4, ASB5, ASB6, ASB7, ASB8, ASB9, ASB9P1, ASCC1, ASCC2, ASCC3, ASCL1, ASCL2, ASCL4, ASCL5, ASF1A, ASF1B, ASGR1, ASGR2, ASH1L, ASH2L, ASIC1, ASIC2, ASIC3, ASIC4,
ASIC5, ASIP, ASL, ASMT, ASMTL-AS1, ASNS, ASNSD1, ASPA, ASPDH, ASPG, ASPH, ASPHD1, ASPHD2, ASPM, ASPN, ASPSCR1, ASRGL1, ASS1, ASTE1, ASTL, ASTN1, ASTN2, ASXL1, ASXL2, ASXL3,
ASZ1, ATAD1, ATAD2, ATAD2B, ATAD3A, ATAD3B, ATAD3C, ATAD5, ATAT1, ATCAY, ATE1, ATF1, ATF2, ATF3, ATF4, ATF5, ATF6, ATF6B, ATF7, ATF7IP, ATF7IP2, ATG10, ATG101, ATG12, ATG13,
ATG14, ATG16L1, ATG16L2, ATG2A, ATG2B, ATG3, ATG4A, ATG4B, ATG4C, ATG4D, ATG5, ATG7, ATG9A, ATG9B, ATIC, ATL1, ATL2, ATL3, ATM, ATMIN, ATN1, ATOH1, ATOH7, ATOH8, ATOSA,
ATOSB, ATOX1, ATP10A, ATP10B, ATP10D, ATP11A, ATP11AUN, ATP11B, ATP11C, ATP12A, ATP13A1, ATP13A2, ATP13A3, ATP13A4, ATP1A1, ATP1A1-AS1, ATP1A2, ATP1A3, ATP1A4, ATP1B1, ATP1B2, ATP1B3, ATP2A1, ATP2A2, ATP2A3,
ATP2B1, ATP2B2, ATP2B3, ATP2B4, ATP2C1, ATP2C2, ATP4B, ATP5F1A, ATP5F1B, ATP5F1C, ATP5F1D, ATP5F1E, ATP5F1EP2, ATP5IF1, ATP5MC1, ATP5MC2, ATP5MC3, ATP5ME, ATP5MF, ATP5MF-PTCD1, ATP5MG, ATP5MGL, ATP5MJ, ATP5PB, ATP5PD,
ATP5PF, ATP5PO, ATP6AP1, ATP6AP1L, ATP6AP2, ATP6V0A1, ATP6V0A2, ATP6V0A4, ATP6V0B, ATP6V0C, ATP6V0CP3, ATP6V0D1, ATP6V0D2, ATP6V0E1, ATP6V0E2, ATP6V1A, ATP6V1B1, ATP6V1B2, ATP6V1C1, ATP6V1C2, ATP6V1D, ATP6V1E1, ATP6V1E2, ATP6V1F, ATP6V1G1,
ATP6V1G2, ATP6V1G3, ATP6V1H, ATP7A, ATP7B, ATP8A1, ATP8A2, ATP8B1, ATP8B2, ATP8B3, ATP8B4, ATP8B5P, ATP9A, ATP9B, ATPAF1, ATPAF2, ATPSCKMT, ATR, ATRAID, ATRIP, ATRN, ATRNL1, ATRX, ATXN1, ATXN10,
ATXN1L, ATXN2, ATXN2L, ATXN3, ATXN3L, ATXN7, ATXN7L1, ATXN7L2, ATXN7L3, ATXN7L3B, ATXN8OS, AUH, AUNIP, AUP1, AURKA, AURKAIP1, AURKAP1, AURKB, AURKC, AUTS2, AVEN, AVIL, AVL9, AVP, AVPI1,
AVPR1A, AVPR1B, AVPR2, AWAT1, AWAT2, AXDND1, AXIN1, AXIN2, AXL, AZGP1, AZGP1P1, AZI2, AZIN1, AZIN2, AZU1, B2M, B3GALNT1, B3GALNT2, B3GALT1, B3GALT2, B3GALT4, B3GALT5-AS1, B3GALT6, B3GAT1, B3GAT2,
B3GAT3, B3GLCT, B3GNT1, B3GNT2, B3GNT3, B3GNT4, B3GNT5, B3GNT6, B3GNT7, B3GNT8, B3GNT9, B4GALNT1, B4GALNT2, B4GALNT3, B4GALNT4, B4GALT1, B4GALT2, B4GALT3, B4GALT4, B4GALT5, B4GALT6, B4GALT7, B9D1, B9D2, BAALC,
BAALC-AS2, BAAT, BABAM1, BABAM2, BACC1, BACE1, BACE1-AS, BACE2, BACH1, BACH2, BAD, BAG1, BAG2, BAG3, BAG4, BAG5, BAG6, BAGE, BAGE2, BAGE3, BAGE4, BAGE5, BAHCC1, BAHD1, BAIAP2,
BAIAP2L1, BAIAP2L2, BAIAP3, BAK1, BAMBI, BANF1, BANF2, BANK1, BANP, BAP1, BARD1, BARHL1, BARHL2, BARX1, BARX2, BASP1, BASP1-AS1, BASP1P1, BATF, BATF2, BATF3, BAX, BAZ1A, BAZ1B, BAZ2A,
BAZ2B, BBC3, BBIP1, BBLN, BBOF1, BBOX1, BBS1, BBS10, BBS12, BBS2, BBS4, BBS5, BBS7, BBS9, BBX, BCAM, BCAN, BCAP29, BCAP31, BCAR1, BCAR3, BCAR4, BCAS1, BCAS2, BCAS3,
BCAS4, BCAT1, BCAT2, BCCIP, BCDIN3D, BCHE, BCKDHA, BCKDHB, BCKDK, BCL10, BCL11A, BCL11B, BCL2, BCL2A1, BCL2L1, BCL2L10, BCL2L11, BCL2L12, BCL2L13, BCL2L14, BCL2L15, BCL2L2, BCL2L2-PABPN1, BCL3, BCL6,
BCL6B, BCL7A, BCL7B, BCL7C, BCL9, BCL9L, BCLAF1, BCLAF3, BCO1, BCO2, BCOR, BCORL1, BCR, BCRP2, BCRP3, BCS1L, BDH1, BDH2, BDKRB1, BDKRB2, BDNF, BDNF-AS, BDP1, BEAN1, BECN1,
BEGAIN, BEND2, BEND3, BEND4, BEND5, BEND6, BEND7, BEST1, BEST2, BEST3, BEST4, BET1, BET1L, BEX1, BEX2, BEX4, BEX5, BFAR, BFSP1, BFSP2, BGLAP, BGN, BHLHA15, BHLHA9, BHLHE22,
BHLHE23, BHLHE40, BHLHE41, BHMT, BHMT2, BICC1, BICD1, BICD2, BICDL1, BICDL2, BICDL3P, BICRA, BICRAL, BID, BIK, BIN1, BIN2, BIN3, BIRC2, BIRC3, BIRC5, BIRC6, BIRC7, BIRC8, BIVM,
BIVM-ERCC5, BKGD, BLCAP, BLID, BLK, BLM, BLMH, BLNK, BLOC1S1, BLOC1S1-RDH5, BLOC1S2, BLOC1S3, BLOC1S4, BLOC1S5, BLOC1S5-TXNDC5, BLOC1S6, BLTP1, BLTP2, BLVRA, BLVRB, BLZF1, BMAL1, BMAL2, BMERB1, BMF,
BMI1, BMP1, BMP10, BMP15, BMP2, BMP2K, BMP3, BMP4, BMP5, BMP6, BMP7, BMP8A, BMP8B, BMPER, BMPR1A, BMPR1B, BMPR2, BMS1, BMS1P1, BMS1P4, BMX, BNC1, BNC2, BNIP1, BNIP2,
BNIP3, BNIP3L, BNIP5, BNIPL, BOC, BOD1, BOD1L1, BOK, BOK-AS1, BOLA1, BOLA2, BOLA2B, BOLA3, BOLA3-DT, BOLL, BOP1, BORA, BORCS5, BORCS6, BORCS7, BORCS7-ASMT, BORCS8, BORCS8-MEF2B, BPESC1, BPGM,
BPHL, BPI, BPIFA1, BPIFA2, BPIFA3, BPIFA4P, BPIFB1, BPIFB2, BPIFB6, BPNT1, BPNT2, BPTF, BRAF, BRAP, BRAT1, BRCA1, BRCA2, BRCC3, BRD1, BRD10, BRD2, BRD3, BRD3OS, BRD4, BRD7,
BRD7P3, BRD8, BRD9, BRDT, BRF1, BRF2, BRI3, BRI3BP, BRICD5, BRINP1, BRINP2, BRINP3, BRIP1, BRIX1, BRK1, BRME1, BRMS1, BRMS1L, BROX, BRPF1, BRPF3, BRS3, BRSK1, BRSK2, BRWD1,
BRWD1-AS1, BRWD3, BSCL2, BSDC1, BSG, BSN, BSN-DT, BSND, BSPH1, BSPRY, BST1, BST2, BSX, BTAF1, BTBD1, BTBD10, BTBD16, BTBD17, BTBD18, BTBD19, BTBD2, BTBD3, BTBD6, BTBD7, BTBD8,
BTBD9, BTC, BTD, BTF3, BTF3L4, BTF3P11, BTG1, BTG2, BTG3, BTG4, BTK, BTLA, BTN1A1, BTN2A1, BTN2A2, BTN2A3P, BTN3A1, BTN3A2, BTN3A3, BTNL2, BTNL3, BTNL8, BTNL9, BTRC, BUB1,
BUB1B, BUB3, BUD13, BUD31, BYSL, BZW1, BZW2, C10orf105, C10orf53, C10orf55, C10orf62, C10orf67, C10orf71, C10orf88, C10orf90, C10orf95, C11orf16, C11orf21, C11orf24, C11orf40, C11orf42, C11ORF48, C11orf52, C11orf58, C11orf65,
C11orf68, C11orf71, C11orf86, C11orf87, C11orf91, C11orf96, C11orf97, C12orf42, C12orf43, C12orf56, C12orf57, C12orf60, C12orf71, C12orf75, C14orf119, C14orf132, C14orf180, C14orf39, C14orf93, C15orf40, C15orf61, C15orf62, C16orf46, C16orf54, C16orf78,
C16orf82, C16orf86, C16orf89, C16orf90, C16orf95, C16orf96, C17orf100, C17orf107, C17orf58, C17orf67, C17orf75, C18ORF21, C18orf32, C18orf54, C18orf63, C19orf12, C19orf18, C19orf25, C19orf33, C19orf38, C19orf44, C19orf47, C19orf48P, C19orf53, C19orf67,
C19orf73, C19orf81, C1D, C1GALT1, C1GALT1C1, C1orf105, C1orf115, C1orf116, C1orf122, C1orf141, C1orf146, C1orf159, C1orf162, C1orf174, C1orf198, C1orf21, C1orf210, C1orf216, C1orf220, C1orf226, C1orf35, C1orf50, C1orf52, C1orf53, C1orf54,
C1orf56, C1orf74, C1orf87, C1orf94, C1QA, C1QB, C1QBP, C1QC, C1QL1, C1QL2, C1QL3, C1QL4, C1QTNF1, C1QTNF12, C1QTNF2, C1QTNF3, C1QTNF3-AMACR, C1QTNF4, C1QTNF5, C1QTNF6, C1QTNF7, C1QTNF8, C1QTNF9, C1QTNF9B, C1R,
C1RL, C1RL-AS1, C1S, C2, C20orf141, C20orf144, C20orf173, C20orf203, C20orf204, C20orf96, C21orf58, C21orf91, C21orf91-OT1, C22orf15, C22orf23, C22orf31, C22orf39, C22orf42, C22orf46P, C2CD2, C2CD2L, C2CD3, C2CD4A, C2CD4B, C2CD4C,
C2CD4D, C2CD5, C2orf15, C2orf42, C2orf66, C2orf68, C2orf69, C2orf72, C2orf76, C2orf78, C2orf80, C2orf81, C3, C3AR1, C3orf18, C3orf22, C3orf36, C3orf38, C3orf49, C3orf52, C3orf62, C3orf70, C3orf80, C3orf85, C4A,
C4B, C4BPB, C4orf33, C4orf36, C4orf46, C4orf51, C5, C5AR1, C5AR2, C5orf15, C5orf22, C5orf24, C5orf34, C5orf46, C5orf47, C5orf52, C5orf58, C5orf63, C6, C6orf118, C6orf120, C6orf132, C6orf136, C6orf141, C6orf15,
C6orf47, C6orf52, C6orf58, C6orf62, C6orf89, C7, C7orf25, C7orf57, C8A, C8B, C8G, C8orf33, C8orf34, C8orf44, C8orf44-SGK3, C8orf48, C8orf58, C8orf74, C8orf76, C8orf82, C8orf88, C9, C9orf152, C9orf153, C9orf163,
C9orf40, C9orf43, C9orf50, C9orf72, C9orf78, C9orf85, CA1, CA10, CA11, CA12, CA13, CA14, CA2, CA3, CA4, CA5A, CA5B, CA5BP1, CA6, CA7, CA8, CA9, CAAP1, CAB39, CAB39L,
CABCOCO1, CABIN1, CABLES1, CABLES2, CABP1, CABP2, CABP4, CABP7, CABS1, CABYR, CACFD1, CACHD1, CACNA1A, CACNA1B, CACNA1C, CACNA1D, CACNA1E, CACNA1F, CACNA1G, CACNA1H, CACNA1I, CACNA1S, CACNA2D1, CACNA2D2, CACNA2D3,
CACNA2D4, CACNB1, CACNB2, CACNB3, CACNB4, CACNG1, CACNG2, CACNG3, CACNG4, CACNG5, CACNG6, CACNG7, CACNG8, CACTIN, CACTIN-AS1, CACUL1, CACYBP, CAD, CADM1, CADM2, CADM3, CADM4, CADPS, CADPS2, CAGE1,
CAHM, CALB1, CALB2, CALCA, CALCB, CALCOCO1, CALCOCO2, CALCR, CALCRL, CALD1, CALHM1, CALHM2, CALHM3, CALHM5, CALHM6, CALM1, CALM2, CALM3, CALML3, CALML4, CALML5, CALML6, CALN1, CALR, CALR3,
CALU, CALY, CAMK1, CAMK1D, CAMK1G, CAMK2A, CAMK2B, CAMK2D, CAMK2G, CAMK2N1, CAMK2N2, CAMK4, CAMKK1, CAMKK2, CAMKMT, CAMKV, CAMLG, CAMP, CAMSAP1, CAMSAP2, CAMSAP3, CAMTA1, CAMTA2, CAND1, CAND2,
CANT1, CANX, CAP1, CAP2, CAPG, CAPN1, CAPN10, CAPN11, CAPN12, CAPN13, CAPN14, CAPN15, CAPN2, CAPN3, CAPN5, CAPN6, CAPN7, CAPN8, CAPN9, CAPNS1, CAPNS2, CAPRIN1, CAPRIN2, CAPS, CAPS2,
CAPSL, CAPZA1, CAPZA2, CAPZA3, CAPZB, CARD10, CARD11, CARD14, CARD16, CARD17P, CARD19, CARD6, CARD8, CARD8-AS1, CARD9, CARF, CARHSP1, CARINH, CARM1, CARMIL1, CARMIL3, CARMN, CARNMT1, CARNS1, CARS1,
CARS2, CARTPT, CASC15, CASC2, CASC3, CASD1, CASK, CASKIN1, CASKIN2, CASP1, CASP10, CASP12, CASP2, CASP3, CASP4, CASP5, CASP6, CASP7, CASP8, CASP8AP2, CASP9, CASQ1, CASQ2, CASR, CASS4,
CAST, CASTOR1, CASTOR2, CASTOR3P, CASZ1, CAT, CATIP, CATSPER1, CATSPER2, CATSPER2P1, CATSPER3, CATSPER4, CATSPERB, CATSPERD, CATSPERE, CATSPERG, CATSPERT, CAV1, CAV2, CAV3, CBARP, CBFA2T2, CBFA2T3, CBFB, CBL,
CBLB, CBLC, CBLIF, CBLL1, CBLN1, CBLN2, CBLN3, CBLN4, CBR1, CBR3, CBR4, CBS, CBX1, CBX2, CBX3, CBX3P2, CBX4, CBX5, CBX6, CBX7, CBX8, CBY1, CBY3, CC2D1A, CC2D1B,
CC2D2A, CC2D2B, CCAR1, CCAR2, CCBE1, CCDC102A, CCDC102B, CCDC106, CCDC107, CCDC110, CCDC112, CCDC116, CCDC117, CCDC12, CCDC120, CCDC121, CCDC122, CCDC124, CCDC125, CCDC126, CCDC127, CCDC13, CCDC134, CCDC136, CCDC137,
CCDC138, CCDC14, CCDC140, CCDC141, CCDC142, CCDC144A, CCDC144BP, CCDC144CP, CCDC144NL, CCDC146, CCDC148, CCDC149, CCDC15, CCDC150, CCDC152, CCDC154, CCDC157, CCDC158, CCDC159, CCDC160, CCDC162P, CCDC163, CCDC166, CCDC167, CCDC169,
CCDC169-SOHLH2, CCDC17, CCDC170, CCDC171, CCDC172, CCDC174, CCDC175, CCDC177, CCDC178, CCDC18, CCDC180, CCDC181, CCDC182, CCDC183, CCDC184, CCDC185, CCDC186, CCDC187, CCDC190, CCDC191, CCDC197, CCDC198, CCDC22, CCDC24, CCDC25,
CCDC27, CCDC28A, CCDC28B, CCDC3, CCDC30, CCDC32, CCDC33, CCDC34, CCDC38, CCDC39, CCDC40, CCDC42, CCDC43, CCDC47, CCDC50, CCDC51, CCDC54, CCDC57, CCDC59, CCDC6, CCDC60, CCDC61, CCDC62, CCDC63, CCDC66,
CCDC68, CCDC69, CCDC7, CCDC70, CCDC71, CCDC71L, CCDC73, CCDC74A, CCDC74B, CCDC77, CCDC78, CCDC8, CCDC80, CCDC81, CCDC82, CCDC83, CCDC85A, CCDC85B, CCDC85C, CCDC86, CCDC87, CCDC88A, CCDC88B, CCDC88C, CCDC89,
CCDC9, CCDC90B, CCDC91, CCDC92, CCDC93, CCDC97, CCDC9B, CCER1, CCER2, CCHCR1, CCIN, CCK, CCKAR, CCKBR, CCL1, CCL11, CCL14, CCL15, CCL16, CCL18, CCL2, CCL20, CCL21, CCL22, CCL23,
CCL24, CCL25, CCL26, CCL27, CCL3, CCL3L1, CCL3L3, CCL4, CCL4L1, CCL4L2, CCL5, CCL7, CCM2, CCM2L, CCN1, CCN2, CCNA1, CCNA2, CCNB1, CCNB1IP1, CCNB2, CCNB3, CCNC, CCND1, CCND2,
CCND3, CCNDBP1, CCNE1, CCNE2, CCNF, CCNG1, CCNG2, CCNH, CCNI, CCNI2, CCNJ, CCNJL, CCNK, CCNL1, CCNL2, CCNO, CCNP, CCNQ, CCNQP1, CCNT1, CCNT2, CCNY, CCNYL1, CCP110, CCPG1,
CCR1, CCR10, CCR2, CCR3, CCR4, CCR5, CCR6, CCR7, CCR8, CCR9, CCRL2, CCS, CCSAP, CCSER1, CCSER2, CCT2, CCT3, CCT4, CCT5, CCT6A, CCT6A2P, CCT6A3P, CCT6B, CCT7, CCT8,
CCT8L1P, CCT8L2, CCZ1, CCZ1B, CD101, CD109, CD14, CD151, CD160, CD163, CD164, CD164L2, CD177, CD180, CD19, CD1D, CD1E, CD2, CD200, CD200R1, CD209, CD22, CD226, CD24, CD244,
CD247, CD248, CD27, CD274, CD276, CD28, CD2AP, CD2BP2, CD300A, CD300C, CD300E, CD300LB, CD300LD, CD300LD-AS1, CD300LF, CD300LG, CD302, CD320, CD33, CD34, CD36, CD37, CD38, CD3D, CD3E,
CD3G, CD4, CD40, CD44, CD46, CD47, CD48, CD5, CD52, CD53, CD55, CD58, CD59, CD5L, CD6, CD63, CD68, CD69, CD7, CD70, CD72, CD74, CD79A, CD79B, CD80,
CD81, CD82, CD83, CD84, CD86, CD8A, CD8B, CD9, CD93, CD99L2, CD99P1, CDA, CDADC1, CDAN1, CDC123, CDC14A, CDC14B, CDC16, CDC20, CDC20B, CDC23, CDC25A, CDC25B, CDC25C, CDC26,
CDC27, CDC34, CDC37, CDC37L1, CDC40, CDC42, CDC42BPA, CDC42BPB, CDC42BPG, CDC42EP1, CDC42EP2, CDC42EP3, CDC42EP4, CDC42EP5, CDC42SE1, CDC42SE2, CDC45, CDC5L, CDC6, CDC7, CDC73, CDCA2, CDCA3, CDCA4, CDCA5,
CDCA7, CDCA7L, CDCA8, CDCP1, CDCP2, CDH1, CDH10, CDH11, CDH12, CDH13, CDH15, CDH16, CDH17, CDH18, CDH19, CDH2, CDH20, CDH22, CDH23, CDH24, CDH3, CDH4, CDH5, CDH6, CDH7,
CDH8, CDHR1, CDHR2, CDHR3, CDHR4, CDHR5, CDIN1, CDIP1, CDIPT, CDK1, CDK10, CDK11A, CDK11B, CDK12, CDK13, CDK14, CDK15, CDK16, CDK17, CDK18, CDK19, CDK2, CDK20, CDK2AP1, CDK2AP2,
CDK3, CDK4, CDK5, CDK5R1, CDK5R2, CDK5RAP1, CDK5RAP2, CDK5RAP3, CDK6, CDK7, CDK8, CDK9, CDKAL1, CDKL1, CDKL2, CDKL3, CDKL4, CDKL5, CDKN1A, CDKN1B, CDKN1C, CDKN2A, CDKN2A-AS1, CDKN2AIP, CDKN2B,
CDKN2B-AS1, CDKN2C, CDKN2D, CDKN3, CDNF, CDO1, CDON, CDPF1, CDR1, CDR2, CDR2L, CDRT15, CDRT15P1, CDRT15P3, CDRT4, CDRT7, CDS1, CDS2, CDSN, CDT1, CDV3, CDX1, CDX2, CDX4, CDYL,
CDYL2, CEACAM1, CEACAM16, CEACAM18, CEACAM19, CEACAM20, CEACAM21, CEACAM3, CEACAM5, CEACAM6, CEACAM8, CEBPA, CEBPB, CEBPD, CEBPE, CEBPG, CEBPZ, CECR2, CECR3, CECR7, CEL, CELA1, CELA2A, CELA2B, CELA3A,
CELA3B, CELF1, CELF3, CELF4, CELF5, CELF6, CELP, CELSR1, CELSR2, CELSR3, CEMIP, CEMP1, CENATAC, CEND1, CENPA, CENPB, CENPBD1P, CENPC, CENPE, CENPF, CENPH, CENPI, CENPK, CENPL, CENPM,
CENPN, CENPO, CENPP, CENPQ, CENPS, CENPS-CORT, CENPT, CENPU, CENPV, CENPVL1, CENPW, CEP104, CEP112, CEP120, CEP126, CEP128, CEP131, CEP135, CEP15, CEP152, CEP162, CEP164, CEP170, CEP170B, CEP170P1

Set: POLR2A
polymerase (RNA) II (DNA directed) polypeptide A, 220kDa. This gene encodes the largest subunit of RNA polymerase II, the polymerase responsible for synthesizing messenger RNA in eukaryotes. The product of this gene contains a carboxy terminal domain composed of heptapeptide repeats that are essential for polymerase activity. These repeats contain serine and threonine residues that are phosphorylated in actively transcribing RNA polymerase. In addition, this subunit, in combination with several other polymerase subunits, forms the DNA binding domain of the polymerase, a groove in which the DNA template is transcribed into RNA. [provided by RefSeq, Jul 2008] (NCBI Entrez Gene Database, 5430)
Link: http://www.ncbi.nlm.nih.gov/gene/5430
